Verapamil hydrochloride
Homo sapiens, DSigDB

Evidence: ChEMBL activity

Targets (2):
- CYP3A4 (cytochrome P450 family 3 subfamily A member 4): Potency 2511.9 nM; Potency 631.0 nM
- RECQL (RecQ like helicase): Potency 1584.9 nM
